Organism: Mus musculus
Source: miEAA, miRPathDB GO Biological process mature

microRNAs (2):
- mmu-miR-568
- mmu-miR-1948-3p

microRNA set: positive regulation of astrocyte activation
